GO term: cell division site
Species: Bos taurus
Database: Gene Ontology annotations
Description: The eventual plane of cell division (also known as cell cleavage or cytokinesis) in a dividing cell. In Eukaryotes, the cleavage apparatus, composed of septin structures and the actomyosin contractile ring, forms along this plane, and the mitotic, or meiotic, spindle is aligned perpendicular to the division plane. In bacteria, the cell division site is generally located at mid-cell and is the site at which the cytoskeletal structure, the Z-ring, assembles.
Identifier: GO:0032153
Synonyms: cell division plane
Parent terms: is a cellular anatomical structure
Child terms with annotated genes: actomyosin contractile ring (2); cleavage furrow (42); equatorial cell cortex (1)
Aspect: cellular component
Evidence codes: IBA biological aspect of ancestor

Genes annotated directly: is active in, IBA (12):
SEPTIN1, SEPTIN10, SEPTIN11, SEPTIN12, SEPTIN14, SEPTIN2, SEPTIN3, SEPTIN4, SEPTIN5, SEPTIN6, SEPTIN7, SEPTIN8

Further genes annotated to more specific terms (40):
- ANKRD45 (ankyrin repeat domain 45)
- ARF6 (ADP ribosylation factor 6)
- ARHGAP19 (Rho GTPase activating protein 19)
- CEP55 (centrosomal protein 55)
- DCTN3 (dynactin subunit 3)
- DIAPH3 (diaphanous related formin 3)
- ECT2 (epithelial cell transforming 2)
- FSD1 (fibronectin type III and SPRY domain containing 1)
- HMCN1 (hemicentin 1)
- HMCN2 (hemicentin 2)
- HTR3A (5-hydroxytryptamine receptor 3A)
- LIMA1 (LIM domain and actin binding 1)
- MASTL (microtubule associated serine/threonine kinase like)
- MYH9 (myosin heavy chain 9)
- MYLK (myosin light chain kinase)
- NDE1 (nudE neurodevelopment protein 1)
- NF2 (NF2, moesin-ezrin-radixin like (MERLIN) tumor suppressor)
- PDXP (pyridoxal phosphatase)
- PKN1 (protein kinase N1)
- PKN2 (protein kinase N2)
- PLK4 (polo like kinase 4)
- PPP1CC (protein phosphatase 1 catalytic subunit gamma)
- PSD (pleckstrin and Sec7 domain containing)
- PSTPIP1 (proline-serine-threonine phosphatase interacting protein 1)
- RAB11A (RAB11A, member RAS oncogene family)
- RAB11FIP3 (RAB11 family interacting protein 3)
- RAB11FIP4 (RAB11 family interacting protein 4)
- RAB21 (RAB21, member RAS oncogene family)
- RACGAP1 (Rac GTPase activating protein 1)
- RDX (radixin)
- RHOA (ras homolog family member A)
- RHOB (ras homolog family member B)
- RHOC (ras homolog family member C)
- RTKN (rhotekin)
- SPIRE2 (spire type actin nucleation factor 2)
- SSH1 (slingshot protein phosphatase 1)
- STAMBP (STAM binding protein)
- SVIL (supervillin)
- WASF1 (WASP family member 1)
- ZFYVE19 (zinc finger FYVE-type containing 19)
